Organism: Homo sapiens
Source: ChEA3 tissue library, heart
Content: genes co-expressed with the factor in samples of this tissue

Co-expressed genes (300):
PRKCI, IARS1, FOXO3B, MINPP1, PLPP6, LDAH, IFT52, GSKIP, GMCL1, XRN2, DDX20, HS2ST1, E2F3, EML4, DDX50, DDX31, DHX40, SLC37A3, IDH1, POGLUT2, SPIN3, OTUB2, UBTD2, LPIN2, NIPA2,
EXTL2, GTF2H3, ADAMTS3, STT3A, PAWR, SDAD1, ZFP69B, ZNF281, RBBP9, RMND1, ZKSCAN4, TGFBR1, PAPSS1, ZNF561, WDCP, DZIP1, RARS2, MEX3C, RAD54B, HMGCR, PFN2, PLRG1, CHD1L, ZNF625-ZNF20, ZNF425,
KYAT3, OSTC, KIAA0753, TMEM181, GDI2, MAP3K7, RALGPS2, TNKS2, ZNF334, ZUP1, SCRN1, ZNF391, ZBED4, CENPS, CMTM4, RBBP8, TAF1B, ZNF616, PRRC1, ATMIN, CDC23, LRRC42, NUDT11, XXYLT1, SLC71A1,
COPB1, RARS1, PGBD1, UTP14C, CCDC15, MTMR2, ARL6IP1, BLMH, RCN2, ZNF286A, CCT2, MPZL1, SRPK1, TCTN3, ZNF627, TRIM37, RCOR1, BUB3, DCAF13, GFPT1, RYK, PTPRF, ZW10, ZNF214, DDX47,
TDG, SNX24, ZBTB24, CNN3, NARS1, TLCD3A, ADAMTS12, GPX8, C10orf88, SLC35B4, TMEM184C, ORMDL1, VCAN, ROR1, SMARCAD1, TTC8, ACACA, RBM15B, ZNF473, DOCK7, CRACD, CAPRIN1, PHF23, SLBP, STK36,
BFAR, RAP1GDS1, ADAM10, ELAPOR2, EIF3E, SNX30, VPS41, ACTL6A, GPC6, PHF13, SLC31A1, ZNF497, ZBTB2, CCNG2, C1GALT1, ZFYVE9, NKRF, SS18, RPL6, TMEM183A, POLR3C, BBS7, TTC9C, DLG5, XPOT,
PGM3, MCTS2, MAN2A1, ZNF146, NIPAL1, HAUS1, ENOPH1, WDR43, MYH10, C6orf120, HMGN1, SUCO, PTK7, HSPD1, TTC17, PJVK, ALDH18A1, KPNB1, SEC24A, SLC30A6, PPAT, XRCC5, NUDT5, TIPIN, SPATA31H1,
TPGS2, DNAAF2, SGPL1, ZNF740, WASF3, TULP3, CDK8, SLC39A6, FBXO17, SQLE, SFXN1, PRPF40A, ZKSCAN5, NONO, ZIK1, RPN2, COIL, LARS1, C4orf46, SMC3, NPM1, TTC3, ZNF416, AP3B1, INTS13,
DIAPH3, VIPAS39, MAP4K5, ENAH, TCAF1, STARD3NL, CBX1, TOPORS, TOMM34, KIF3B, USP27X, CCDC6, VPS33B, WDR19, PPIL4, GTF2IP4, RPGRIP1L, TSPAN5, SNX2, B4GALT4, MIS12, ERGIC3, FADS1, RHOBTB3, LZTFL1,
S100PBP, DENR, PSMD10, DDX52, ALG2, TCF12, TRAM1L1, CLTC, DBF4, NRBF2, FIG4, RAB23, NSF, YARS1, YWHAZ, ARMCX2, YME1L1, MALT1, SLC18B1, SIPA1L1, TOR1A, SF3A3, CCT5, ABHD17C, NEDD1,
CTPS1, OXSR1, ELOVL6, IPO5, CCDC138, ARF3, GOLGA7, LRRC8D, DESI2, GALNT13, TVP23C-CDRT4, CMTR2, TP53BP2, HNRNPK, PLEKHA8P1, COPB2, CKAP5, SMARCA1, CYFIP1, WDFY1, CAND1, TMEM60, CLP1, CCDC77, SMG8,
FZD6, BORA, GNAI1, ADPRM, ASH2L, EPOP, ZNF610, TMEM237, NOC3L, ZBTB33, RRP1B, ADAM17, ELOVL4, RAD18, SPDL1, CEP164, KNSTRN, LRCH2, GNAQ, NDC1, TOPBP1, HLCS, CPSF3, FANCB, DCTD

Transcription factor: TIGD2 (tigger transposable element derived 2)
